PMC6918595-12864 2019 6353 MOESM3 ESM.xlsx-DEPs down-Gene
Homo sapiens, Enrichr library Rummagene signatures

Study: PMC6918595
Set type: gene sets mined from supplementary tables of open-access papers
Resource: https://rummagene.com/

Labelled down (66):
ACAA1, AKR1B1, AKR1C1, AKR1C2, AKR1C3, AKR1C4, ARF5, ARHGDIB, ASAH1, ASS1, ATP6V1B2, ATP6V1C1, BPHL, BPI, CAPG, CASP6, CLIP1, CNDP1, CPOX, CRABP1, CTSC, CYP11A1, DHCR24, DIAPH1, DNPEP,
EML4, ENTPD8, FABP5, FABP5P3, FASN, FDX1, FUCA1, GALK1, GALM, GLA, GLB1, GLUL, GMPR2, GOT1, HACL2, HEXA, HEXB, HIP1R, HSD11B2, IGF2BP1, ITGA2, ME1, ME2, NAXD, NPL,
OAT, OXSR1, PACSIN2, PDXK, PGAM1, PGAM4, PODN, SCPEP1, SFN, SGPL1, SLC25A3, SMS, SPR, TKFC, TPMT, YWHAH
